# Skin rash

Organism: Homo sapiens
Source: Human Phenotype Ontology gene annotations

A red eruption of the skin.

Genes with this phenotype in their diseases (127):
- TNFAIP3 (TNF alpha induced protein 3): autoinflammatory syndrome, familial, Behcet-like 1 (OMIM:616744, 4/11)
- SDHB (succinate dehydrogenase complex iron sulfur subunit B): Gastrointestinal stromal tumor (ORPHA:44890, occasional)
- UNC13D (unc-13 homolog D): Familial hemophagocytic lymphohistiocytosis (ORPHA:540, frequent)
- SDHC (succinate dehydrogenase complex subunit C): Gastrointestinal stromal tumor (ORPHA:44890, occasional)
- STXBP2 (syntaxin binding protein 2): Familial hemophagocytic lymphohistiocytosis (ORPHA:540, frequent)
- HLA-B (major histocompatibility complex, class I, B): Reactive arthritis (ORPHA:29207, frequent)
- PTCRA (pre T cell antigen receptor alpha): immunodeficiency 126, susceptibility to (OMIM:620931, 1/1)
- ERCC2 (ERCC excision repair 2, TFIIH core complex helicase subunit): Xeroderma pigmentosum-Cockayne syndrome complex (ORPHA:220295, very frequent)
- LPIN2 (lipin 2): Majeed syndrome (OMIM:609628, 2/6)
- CTLA4 (cytotoxic T-lymphocyte associated protein 4): Granulomatosis with polyangiitis (ORPHA:900, frequent); Classic mycosis fungoides (ORPHA:2584, very frequent)
- NR1H4 (nuclear receptor subfamily 1 group H member 4): Intrahepatic cholestasis of pregnancy (ORPHA:69665)
- RFX5 (regulatory factor X5): Immunodeficiency by defective expression of MHC class II (ORPHA:572, occasional)
- STX11 (syntaxin 11): Familial hemophagocytic lymphohistiocytosis (ORPHA:540, frequent); familial hemophagocytic lymphohistiocytosis 4 (OMIM:603552, 5/14)
- IRAK1 (interleukin 1 receptor associated kinase 1): Pediatric systemic lupus erythematosus (ORPHA:93552, frequent)
- TCF3 (transcription factor 3): Autosomal non-syndromic agammaglobulinemia (ORPHA:33110, very frequent)
- CIITA (class II major histocompatibility complex transactivator): Immunodeficiency by defective expression of MHC class II (ORPHA:572, occasional)
- POMP (proteasome maturation protein): proteasome-associated autoinflammatory syndrome 2 (OMIM:618048, 2/2)
- ELF4 (E74 like ETS transcription factor 4): autoinflammatory syndrome, familial, X-linked, Behcet-like 2 (OMIM:301074, 1/1)
- SMARCAD1 (SNF2 related chromatin remodeling ATPase with DExD box 1): Absence of fingerprints-congenital milia syndrome (ORPHA:1658, frequent)
- ARPC1B (actin related protein 2/3 complex subunit 1B): platelet abnormalities with eosinophilia and immune-mediated inflammatory disease (OMIM:617718, 3/3)
- HLA-DPA1 (major histocompatibility complex, class II, DP alpha 1): Granulomatosis with polyangiitis (ORPHA:900, frequent)
- LYST (lysosomal trafficking regulator): Chédiak-Higashi syndrome (ORPHA:167, occasional)
- BLNK (B cell linker): Autosomal non-syndromic agammaglobulinemia (ORPHA:33110, very frequent)
- PSMB4 (proteasome 20S subunit beta 4): proteasome-associated autoinflammatory syndrome 3 (OMIM:617591)
- ADA (adenosine deaminase): severe combined immunodeficiency, autosomal recessive, T cell-negative, B cell-negative, NK cell-negative, due to adenosine deaminase deficiency (OMIM:102700, 1/1)
- IL6 (interleukin 6): Systemic-onset juvenile idiopathic arthritis (ORPHA:85414, very frequent)
- SAT1 (spermidine/spermine N1-acetyltransferase 1): Pediatric systemic lupus erythematosus (ORPHA:93552, frequent)
- CIC (capicua transcriptional repressor): intellectual developmental disorder, autosomal dominant 45 (OMIM:617600, 1/5)
- PSTPIP1 (proline-serine-threonine phosphatase interacting protein 1): hyperzincemia with functional zinc depletion (OMIM:601979)
- HLCS (holocarboxylase synthetase): holocarboxylase synthetase deficiency (OMIM:253270)
- IL1RN (interleukin 1 receptor antagonist): sterile multifocal osteomyelitis with periostitis and pustulosis (OMIM:612852, 1/1)
- RAG1 (recombination activating 1): T-B-NK+  severe combined immunodeficiency due to complete RAG1/2 deficiency (ORPHA:331206, occasional); Omenn syndrome (OMIM:603554, 1/1)
- LCP2 (lymphocyte cytosolic protein 2): immunodeficiency 81 (OMIM:619374, 1/1)
- ERCC4 (ERCC excision repair 4, endonuclease catalytic subunit): Xeroderma pigmentosum-Cockayne syndrome complex (ORPHA:220295, very frequent)
- PSMB9 (proteasome 20S subunit beta 9): proteasome-associated autoinflammatory syndrome 6 (OMIM:620796, 3/3)
- STING1 (stimulator of interferon response cGAMP interactor 1): STING-associated vasculopathy with onset in infancy (OMIM:615934)
- DONSON (DNA replication fork stabilization factor DONSON): Meier-Gorlin syndrome 10 (OMIM:621528, 1/1)
- IFIH1 (interferon induced with helicase C domain 1): Aicardi-Goutieres syndrome 7 (OMIM:615846, 1/5)
- MIF (macrophage migration inhibitory factor): Systemic-onset juvenile idiopathic arthritis (ORPHA:85414, very frequent)
- DNASE1L3 (deoxyribonuclease 1L3): Hypocomplementemic urticarial vasculitis (ORPHA:36412, very frequent)
- NLRP12 (NLR family pyrin domain containing 12): familial cold autoinflammatory syndrome 2 (OMIM:611762)
- NLRP3 (NLR family pyrin domain containing 3): Muckle-Wells syndrome (ORPHA:575, very frequent); CINCA syndrome (OMIM:607115, 3/3); familial cold autoinflammatory syndrome 1 (OMIM:120100)
- PTPN22 (protein tyrosine phosphatase non-receptor type 22): Granulomatosis with polyangiitis (ORPHA:900, frequent)
- IGKC (immunoglobulin kappa constant): Recurrent infections associated with rare immunoglobulin isotypes deficiency (ORPHA:183675, very rare)
- PLD4 (phospholipase D family member 4): Systemic Lupus Erythematosus 18 (OMIM:621369, 2/3)
- TEK (TEK receptor tyrosine kinase): Blue rubber bleb nevus syndrome (ORPHA:1059, very frequent)
- RAG2 (recombination activating 2): T-B-NK+  severe combined immunodeficiency due to complete RAG1/2 deficiency (ORPHA:331206, occasional); Omenn syndrome (OMIM:603554, 1/1)
- WAS (WASP actin nucleation promoting factor): Wiskott-Aldrich syndrome (OMIM:301000, 1/1)
- MVK (mevalonate kinase): hyperimmunoglobulinemia D with periodic fever (OMIM:260920, 20/20); mevalonic aciduria (OMIM:610377, 2/3)
- RELB (RELB proto-oncogene, NF-kB subunit): immunodeficiency 53 (OMIM:617585, 1/3)
- CLTRN (collectrin, amino acid transport regulator): Hartnup disease (ORPHA:2116, frequent)
- ERCC3 (ERCC excision repair 3, TFIIH core complex helicase subunit): Xeroderma pigmentosum-Cockayne syndrome complex (ORPHA:220295, very frequent)
- STAT3 (signal transducer and activator of transcription 3): Autosomal dominant hyper-IgE syndrome due to STAT3 deficiency (ORPHA:2314, very frequent); hyper-IgE recurrent infection syndrome 1, autosomal dominant (OMIM:147060, 37/57)
- IFNG (interferon gamma): immunodeficiency 69 (OMIM:618963)
- ABCB11 (ATP binding cassette subfamily B member 11): Intrahepatic cholestasis of pregnancy (ORPHA:69665)
- FGA (fibrinogen alpha chain): familial visceral amyloidosis (OMIM:105200)
- ADA2 (adenosine deaminase 2): deficiency of adenosine deaminase 2 (OMIM:615688, 3/9)
- STAT4 (signal transducer and activator of transcription 4): Pediatric systemic lupus erythematosus (ORPHA:93552, frequent)
- BTK (Bruton tyrosine kinase): X-linked agammaglobulinemia (ORPHA:47, very frequent)
- HLA-DPB1 (major histocompatibility complex, class II, DP beta 1): Granulomatosis with polyangiitis (ORPHA:900, frequent)
- ACP5 (acid phosphatase 5, tartrate resistant): Spondyloenchondrodysplasia (ORPHA:1855, very rare)
- SPP1 (secreted phosphoprotein 1): Pediatric systemic lupus erythematosus (ORPHA:93552, frequent)
- JAK3 (Janus kinase 3): T-B+NK- severe combined immunodeficiency due to JAK3 deficiency (ORPHA:35078, very rare)
- PRTN3 (proteinase 3): Granulomatosis with polyangiitis (ORPHA:900, frequent)
- IGLL1 (immunoglobulin lambda like polypeptide 1): Autosomal non-syndromic agammaglobulinemia (ORPHA:33110, very frequent)
- PDGFRA (platelet derived growth factor receptor alpha): Gastrointestinal stromal tumor (ORPHA:44890, occasional)
- BLM (BLM RecQ like helicase): Bloom syndrome (ORPHA:125, frequent)
- CLEC7A (C-type lectin domain containing 7A): Chronic mucocutaneous candidiasis (ORPHA:1334, very frequent)
- BTD (biotinidase): biotinidase deficiency (OMIM:253260, 21/31); Biotinidase deficiency (ORPHA:79241, frequent)
- TNFRSF1A (TNF receptor superfamily member 1A): Tumor necrosis factor receptor 1 associated periodic syndrome (ORPHA:32960, very frequent); TNF receptor 1-associated periodic fever syndrome (OMIM:142680)
- TREX1 (three prime repair exonuclease 1): Retinal vasculopathy with cerebral leukoencephalopathy and systemic manifestations (ORPHA:247691, very rare)
- IL17F (interleukin 17F): Chronic mucocutaneous candidiasis (ORPHA:1334, very frequent)
- DCLRE1C (DNA cross-link repair 1C): T-B-NK+ severe combined immunodeficiency due to DCLRE1C deficiency (ORPHA:275, occasional); Omenn syndrome (OMIM:603554, 1/1)
- CD28 (CD28 molecule): Classic mycosis fungoides (ORPHA:2584, very frequent)
- NAXD (NAD(P)HX dehydratase): NAD(P)HX dehydratase deficiency (OMIM:618321, 6/6)
- ITPR3 (inositol 1,4,5-trisphosphate receptor type 3): immunodeficiency 133 (OMIM:621254, 1/1)
- SPI1 (Spi-1 proto-oncogene): Autosomal non-syndromic agammaglobulinemia (ORPHA:33110, very frequent)
- OTULIN (OTU deubiquitinase with linear linkage specificity): autoinflammation, panniculitis, and dermatosis syndrome, autosomal recessive (OMIM:617099, 3/3)
- NRAS (NRAS proto-oncogene, GTPase): Langerhans cell histiocytosis (ORPHA:389, frequent)
- IRF4 (interferon regulatory factor 4): immunodeficiency 131 (OMIM:621097, 1/1)
- IL17RC (interleukin 17 receptor C): Chronic mucocutaneous candidiasis (ORPHA:1334, very frequent)
- HLA-DRB1 (major histocompatibility complex, class II, DR beta 1): Systemic-onset juvenile idiopathic arthritis (ORPHA:85414, very frequent)
- IGHM (immunoglobulin heavy constant mu): Autosomal non-syndromic agammaglobulinemia (ORPHA:33110, very frequent)
- CD79A (CD79a molecule): Autosomal non-syndromic agammaglobulinemia (ORPHA:33110, very frequent)
- ARHGEF2 (Rho/Rac guanine nucleotide exchange factor 2): neurodevelopmental disorder with midbrain and hindbrain malformations (OMIM:617523, 1/2)
- LBR (lamin B receptor): Reynolds syndrome (ORPHA:779, frequent)
- ABCB4 (ATP binding cassette subfamily B member 4): Intrahepatic cholestasis of pregnancy (ORPHA:69665)
- ZAP70 (zeta chain of T cell receptor associated protein kinase 70): Combined immunodeficiency due to ZAP70 deficiency (ORPHA:911, occasional)
- SBDS (SBDS ribosome maturation factor): Shwachman-Diamond syndrome (ORPHA:811, occasional)
- IGHG2 (immunoglobulin heavy constant gamma 2 (G2m marker)): Recurrent infections associated with rare immunoglobulin isotypes deficiency (ORPHA:183675, very rare)
- TRAF3IP2 (TRAF3 interacting protein 2): Chronic mucocutaneous candidiasis (ORPHA:1334, very frequent)
- AK2 (adenylate kinase 2): Reticular dysgenesis (ORPHA:33355, occasional)
- LMBRD1 (LMBR1 domain containing 1): methylmalonic aciduria and homocystinuria type cblF (OMIM:277380, 1/12); Methylmalonic acidemia with homocystinuria type cblF (ORPHA:79284, occasional)
- GJB4 (gap junction protein beta 4): Erythrokeratodermia variabilis (ORPHA:317, very frequent)
- IKZF2 (IKAROS family zinc finger 2): immunodysregulation with variable immunodeficiency and autoimmunity (OMIM:621233, 2/2)
- SDHA (succinate dehydrogenase complex flavoprotein subunit A): Gastrointestinal stromal tumor (ORPHA:44890, occasional)
- MALT1 (MALT1 paracaspase): combined immunodeficiency due to MALT1 deficiency (OMIM:615468, 1/1)
- LRRC8A (leucine rich repeat containing 8 VRAC subunit A): Autosomal non-syndromic agammaglobulinemia (ORPHA:33110, very frequent)
- SPINK5 (serine peptidase inhibitor Kazal type 5): Netherton syndrome (OMIM:256500, 2/2); Netherton syndrome (ORPHA:634, very frequent)
- GJB3 (gap junction protein beta 3): Erythrokeratodermia variabilis (ORPHA:317, very frequent)
- PIK3R1 (phosphoinositide-3-kinase regulatory subunit 1): Autosomal non-syndromic agammaglobulinemia (ORPHA:33110, very frequent)
- COX4I2 (cytochrome c oxidase subunit 4I2): Exocrine Pancreatic Insufficiency, Dyserythropoietic Anemia, and Calvarial Hyperostosis (OMIM:612714, 3/5)
- LACC1 (laccase domain multifunctional purine nucleosidase 1): Systemic-onset juvenile idiopathic arthritis (ORPHA:85414, very frequent); juvenile arthritis due to defect in LACC1 (OMIM:618795)
- EFL1 (elongation factor like GTPase 1): Shwachman-Diamond syndrome (ORPHA:811, occasional)
- ATP8B1 (ATPase phospholipid transporting 8B1): Intrahepatic cholestasis of pregnancy (ORPHA:69665)
- PIK3CD (phosphatidylinositol-4,5-bisphosphate 3-kinase catalytic subunit delta): Autosomal non-syndromic agammaglobulinemia (ORPHA:33110, very frequent)
- PTPRC (protein tyrosine phosphatase receptor type C): immunodeficiency 105 (OMIM:619924, 1/1)
- SLC6A19 (solute carrier family 6 member 19): Hartnup disease (ORPHA:2116, frequent)
- RIPK1 (receptor interacting serine/threonine kinase 1): immunodeficiency 57 (OMIM:618108, 1/4)
- CD79B (CD79b molecule): Autosomal non-syndromic agammaglobulinemia (ORPHA:33110, very frequent)
- ERCC5 (ERCC excision repair 5, endonuclease): Xeroderma pigmentosum-Cockayne syndrome complex (ORPHA:220295, very frequent)
- GJA1 (gap junction protein alpha 1): Erythrokeratodermia variabilis (ORPHA:317, very frequent)
- USB1 (U6 snRNA biogenesis phosphodiesterase 1): poikiloderma with neutropenia (OMIM:604173, 3/3)
- PRF1 (perforin 1): Familial hemophagocytic lymphohistiocytosis (ORPHA:540, frequent); familial hemophagocytic lymphohistiocytosis 2 (OMIM:603553, 22/84)
- NLRC4 (NLR family CARD domain containing 4): periodic fever-infantile enterocolitis-autoinflammatory syndrome (OMIM:616050, 1/3)
- MAP2K1 (mitogen-activated protein kinase kinase 1): Langerhans cell histiocytosis (ORPHA:389, frequent)
- SYK (spleen associated tyrosine kinase): immunodeficiency 82 with systemic inflammation (OMIM:619381, 3/6)
- RFXANK (regulatory factor X associated ankyrin containing protein): Immunodeficiency by defective expression of MHC class II (ORPHA:572, occasional)
- KIT (KIT proto-oncogene, receptor tyrosine kinase): Gastrointestinal stromal tumor (ORPHA:44890, occasional)
- IL17RA (interleukin 17 receptor A): Chronic mucocutaneous candidiasis (ORPHA:1334, very frequent)
- DNAJC21 (DnaJ heat shock protein family (Hsp40) member C21): Shwachman-Diamond syndrome (ORPHA:811, occasional)
- TNFRSF1B (TNF receptor superfamily member 1B): Classic mycosis fungoides (ORPHA:2584, very frequent)
- IL2RG (interleukin 2 receptor subunit gamma): T-B+NK- severe combined immunodeficiency due to gamma chain deficiency (ORPHA:276, frequent); T-B+ severe combined immunodeficiency due to gamma chain deficiency (OMIM:300400)
- RFXAP (regulatory factor X associated protein): Immunodeficiency by defective expression of MHC class II (ORPHA:572, occasional)
- NOD2 (nucleotide binding oligomerization domain containing 2): YAO SYNDROME (OMIM:617321, 49/54); Blau syndrome (ORPHA:90340, very frequent)
- MEFV (MEFV innate immunity regulator, pyrin): Familial Mediterranean fever (ORPHA:342, occasional)
- KDSR (3-ketodihydrosphingosine reductase): Erythrokeratodermia variabilis (ORPHA:317, very frequent)

Genes in whose patients this phenotype was looked for and not seen (2):
- COL6A1 (collagen type VI alpha 1 chain): Bethlem myopathy 1A (OMIM:158810, 0/1)
- AK2 : reticular dysgenesis (OMIM:267500, 0/1)

Further genes annotated to more specific terms (49):
- ANK1 (ankyrin 1)
- ASXL1 (ASXL transcriptional regulator 1)
- BANK1 (B cell scaffold protein with ankyrin repeats 1)
- BLK (BLK proto-oncogene, Src family tyrosine kinase)
- BTNL2 (butyrophilin like 2)
- C1QB (complement C1q B chain)
- C1QC (complement C1q C chain)
- C4A (complement C4A (Chido/Rodgers blood group))
- C4B (complement C4B (Chido/Rodgers blood group))
- CASP10 (caspase 10)
- CBL (Cbl proto-oncogene)
- CBS (cystathionine beta-synthase)
- CDK10 (cyclin dependent kinase 10)
- CR2 (complement C3d receptor 2)
- CYBA (cytochrome b-245 alpha chain)
- CYBB (cytochrome b-245 beta chain)
- DNASE1 (deoxyribonuclease 1)
- DOCK11 (dedicator of cytokinesis 11)
- EPB42 (erythrocyte membrane protein band 4.2)
- ETS1 (ETS proto-oncogene 1, transcription factor)
- FCGR2A (Fc gamma receptor IIa)
- FCGR2B (Fc gamma receptor IIb)
- FCGR3B (Fc gamma receptor IIIb)
- IGHG1 (immunoglobulin heavy constant gamma 1 (G1m marker))
- IKBKG (inhibitor of nuclear factor kappa B kinase regulatory subunit gamma)
- IL10 (interleukin 10)
- IRF1 (interferon regulatory factor 1)
- IRF5 (interferon regulatory factor 5)
- ITGAM (integrin subunit alpha M)
- JAZF1 (JAZF zinc finger 1)
- KIAA0319L (KIAA0319 like)
- LEMD3 (LEM domain containing 3)
- MECP2 (methyl-CpG binding protein 2)
- NCF1 (neutrophil cytosolic factor 1)
- NCF2 (neutrophil cytosolic factor 2)
- PDCD1 (programmed cell death 1)
- PXK (PX domain containing serine/threonine kinase like)
- RUNX1 (RUNX family transcription factor 1)
- SLC4A1 (solute carrier family 4 member 1 (Diego blood group))
- SPTA1 (spectrin alpha, erythrocytic 1)
- SPTB (spectrin beta, erythrocytic)
- SRSF2 (serine and arginine rich splicing factor 2)
- TBK1 (TANK binding kinase 1)
- TET2 (tet methylcytosine dioxygenase 2)
- TLR7 (toll like receptor 7)
- TNFSF4 (TNF superfamily member 4)
- TNIP1 (TNFAIP3 interacting protein 1)
- UBE2L3 (ubiquitin conjugating enzyme E2 L3)
- ZNFX1 (zinc finger NFX1-type containing 1)

Identifier: HP:0000988
Parent terms: is a Inflammatory abnormality of the skin
Child terms with annotated genes: Discoid lupus rash (40); Malar rash (39); Pustular rash (7); Vesicular eruption (1); Exanthem (23)
